hsa-miR-4780
Homo sapiens, Harmonizome dataset TargetScan Predicted Nonconserved microRNA Targets

Link: http://www.targetscan.org/cgi-bin/targetscan/vert_70/targetscan.cgi?mirg=hsa-miR-4780
Set type: microRNA
Association: target gene-microRNA associations predicted using nonconserved miRNA seed sequences
Measurement: association by computational motif search

Genes (337):
ITGAV, ARHGAP11A, BAIAP2L1, BBIP1, MFSD11, HPX, PTGR3, DDX3Y, ENOX2, CD163, MCEMP1, ZSCAN23, PPM1K, TMEM132C, SRSF12, ZNF549, PTPRD, PTBP3, TUSC1, SLC25A18, SCARF1, AP3M2, SRPX2, ZNF620, SCML1,
POFUT3, SLC25A29, MMP13, SVIL, XPNPEP3, NOP58, ANGEL2, MFAP5, TMEM191B, TMEM191C, SCAF11, PID1, TMTC3, C6orf120, BBS7, NAPEPLD, TRMT13, HNMT, PSMD14, CRHBP, SOAT1, IGSF23, CSE1L, PTHLH, EIF4A1,
IL1RAP, SLC30A5, ARHGAP31, CLOCK, CHFR, SIT1, PHF23, MYCT1, INTS6L, TIMCC, BTG2, ASCL2, ST13, HM13, TMEM156, TOMM40L, PML, AP2B1, TUSC2, GALNT10, RBM33, UPK1A, MMP3, FAM171B, SIPA1L2,
A1CF, YIPF6, LCN10, CCDC127, CACNA1H, EPPIN, CDHR5, CTBP2, DORIP1, ZNF75D, HS6ST1, GPM6B, PRKACG, TAS2R20, ICOS, BBS5, EFL1, TNRC18, MGAT1, FAM221A, NEK3, CLEC4F, ELAVL2, TMEM134, CIPC,
LCLAT1, IDI1, IQSEC1, TAF8, CCDC116, TENT5C, FGL2, NKD1, CLN6, PCDHAC1, AMIGO1, ZNF197, NAA16, SLC1A4, PLA2G15, MAST3, FAM91A1, WDCP, GPR179, KCNJ14, RNF2, PKM, IL6ST, WDR33, PGRMC2,
SNX21, CTNNBIP1, PRICKLE1, BASP1, CLVS1, DNAL4, HMGCR, RRN3, SLC16A4, JAK3, TBC1D10C, PLXNA4, MRPL17, SUV39H2, MTCP1, LPL, MRPL49, IGF2BP1, SLC22A3, SLC46A2, LIPH, MAPT, SSPN, KIF3A, ZDHHC23,
CBLC, LAD1, AQP11, CYBB, COMMD9, PAQR7, WSCD2, TOB2, NBR1, DEPDC1, ADGRG6, PIK3IP1, PRKAB2, CCR2, TMEM38B, TMEM119, OOSP2, THEMIS, ZC4H2, FAM13B, HSDL2, TPRA1, MMAB, ZNF384, IL4R,
TUBB, S100Z, CAMLG, DAZ4, KCTD21, CDK20, DAZ3, ZBBX, XRCC2, OPCML, DAZ1, MMRN2, DYRK3, NR2F6, DAZ2, NR2E1, AAR2, ZSCAN20, CD99L2, CRIM1, CPPED1, RETSAT, KLF8, TCAF2, SOX12,
TLX1, CCDC3, KIAA0513, PPP2R5D, TCF20, PRR34, OSTF1, TTC17, SPATA31D3, SPATA31D4, TMPRSS13, TESK1, OR11A1, RIGI, ANO6, TMEM18, MRPL30, ROBO2, EP400, EVI2A, TSPYL6, THBS3, CFAP418, NAALADL2, TECPR2,
CHRNA9, MRPL19, TMED5, DSC3, GRB7, TMIE, SEM1, TAFA4, TBC1D28, ACAD11, PGBD5, NRG1, SF1, PRIMA1, CLEC5A, TPR, KCTD10, ZBTB1, PARP9, LRRC19, GPANK1, ARPC3, NUCLEOLIN, SLC67A2, CDX2,
PPP1R3B, STC2, PRDM7, MBOAT2, MRPL3, CWF19L1, CYSLTR2, UBE2Z, ARMC7, ZC3H6, FRS2, AGXT2, CTNND1, ZNF84, ZSWIM3, HBD, CBR4, MRPL43, FAM227A, H3-5, NEIL2, TMEM229A, TMPRSS11BNL, MTERF4, DNER,
MID2, SRXN1, NCOA3, RAD51B, COL21A1, TMEM14B, EYA4, MTRNR2L6, NCBP3, CYP27C1, ATP10D, C10orf88, AARS2, HIVEP2, CLMP, KCTD3, LTN1, LHX3, ZFP14, MALL, ARHGEF10, TMEM14C, ARHGEF12, MUC21, HSD17B12,
BPI, PLAG1, EMP2, MAN1A2, RAP2A, LILRA4, ARRDC4, EHF, COL18A1, ZMYND12, MC2R, IL5RA, ANO4, STX12, ZHX2, OR51E2, TGFA, DENND2C, LINC02897, NNT, YBX2, PHYH, TNFSF8, HSPA9, NUDCD3,
ATP2B3, ZMPSTE24, PLAAT3, ALDH16A1, ATP5MGL, KLF3, ZEB2, TLE5, DESI1, AIRIM, NWD1, WDFY2
